Organism: Homo sapiens
Source: Harmonizome dataset GeneRIF Biological Term Annotations
Set type: biological term
Association: gene-biological term associations from literature-supported statements describing functions of genes
Measurement: association by literature curation

Genes (48):
- AGER (advanced glycosylation end-product specific receptor)
- ALOX12 (arachidonate 12-lipoxygenase, 12S type)
- ALOX15 (arachidonate 15-lipoxygenase)
- ALOX5 (arachidonate 5-lipoxygenase)
- ANXA11 (annexin A11)
- APC (APC regulator of Wnt signaling pathway)
- CAPN1 (calpain 1)
- CAPN2 (calpain 2)
- CASP3 (caspase 3)
- CCL2 (C-C motif chemokine ligand 2)
- COL18A1 (collagen type XVIII alpha 1 chain)
- CRP (C-reactive protein)
- CXCL10 (C-X-C motif chemokine ligand 10)
- DLEC1 (DLEC1 cilia and flagella associated protein)
- DTNA (dystrobrevin alpha)
- EIF5A2 (eukaryotic translation initiation factor 5A2)
- ENO2 (enolase 2)
- ERG (ETS transcription factor ERG)
- ESR2 (estrogen receptor 2)
- GFAP (glial fibrillary acidic protein)
- GSN (gelsolin)
- HOXA9 (homeobox A9)
- IFNG (interferon gamma)
- IL6 (interleukin 6)
- KLK6 (kallikrein related peptidase 6)
- MBL2 (mannose binding lectin 2)
- MIR142 (microRNA 142)
- MIR541 (microRNA 541)
- MTHFR (methylenetetrahydrofolate reductase)
- NEFH (neurofilament heavy chain)
- NME1 (NME/NM23 nucleoside diphosphate kinase 1)
- NPFFR2 (neuropeptide FF receptor 2)
- NPPB (natriuretic peptide B)
- OPRM1 (opioid receptor mu 1)
- PPARG (peroxisome proliferator activated receptor gamma)
- PPP1R1B (protein phosphatase 1 regulatory inhibitor subunit 1B)
- PSAP (prosaposin)
- REG1A (regenerating family member 1 alpha)
- RET (ret proto-oncogene)
- SCN5A (sodium voltage-gated channel alpha subunit 5)
- SNTB2 (syntrophin beta 2)
- SOCS1 (suppressor of cytokine signaling 1)
- SOCS3 (suppressor of cytokine signaling 3)
- STAT1 (signal transducer and activator of transcription 1)
- TGFBR1 (transforming growth factor beta receptor 1)
- TNF (tumor necrosis factor)
- TP53 (tumor protein p53)
- TTR (transthyretin)

Set: died
